# LOSMAPIMOD

Organism: Homo sapiens
Source: Probes & Drugs

Targets (10):
- PRKACG (protein kinase cAMP-activated catalytic subunit gamma): biochemical pActivity 4.31
- ACSL5 (acyl-CoA synthetase long chain family member 5): biochemical pActivity 5.77
- MAPK13 (mitogen-activated protein kinase 13): inhibitor
- BUB1 (BUB1 mitotic checkpoint serine/threonine kinase): biochemical pActivity 5.72
- STK24 (serine/threonine kinase 24): biochemical pActivity 7.96
- CYP2C9 (cytochrome P450 family 2 subfamily C member 9): biochemical pActivity 4.5
- MAPKAPK2 (MAPK activated protein kinase 2): biochemical pActivity 7.57
- MAPK12 (mitogen-activated protein kinase 12): inhibitor
- MAPK11 (mitogen-activated protein kinase 11): inhibitor; biochemical pActivity 7.6
- MAPK14 (mitogen-activated protein kinase 14): inhibitor; biochemical pActivity 8.1; drug target
